# spermatogenic failure 69

Organism: Rattus norvegicus
Source: Alliance of Genome Resources disease annotations
Evidence codes: IEA electronic annotation

A spermatogenic failure characterized by partial globozoospermia that has material basis in homozygous mutation in the GGN on chromosome 19q13.2.

Associated genes (1):
- Ggn (gametogenetin): implicated via orthology, IEA based on GGN (Hsa)

Identifier: DOID:0070568
Synonyms: GGN-RELATED CONDITION; SPGF69
Parent terms: is a autosomal recessive disease; is a spermatogenic failure
